# arginine metabolic process

Organism: Candida tropicalis MYA-3404
Source: Gene Ontology annotations
Aspect: biological process
Evidence codes: IEA electronic annotation

The chemical reactions and pathways involving arginine, 2-amino-5-(carbamimidamido)pentanoic acid.

Genes annotated directly (2):
- CAR1 (arginase): acts upstream of or within, IEA
- ARG8 (acetylornithine transaminase): acts upstream of or within, IEA

Further genes annotated to more specific terms (5):
ARG5,6, ADH1, ECM42, ARG1, ARG4

Identifier: GO:0006525
Synonyms: arginine metabolism
Parent terms: is a amino acid metabolic process; is a carboxylic acid metabolic process
Child terms with annotated genes: L-arginine biosynthetic process (4); L-arginine catabolic process (1)
